# Winchester syndrome

Organism: Danio rerio
Source: Alliance of Genome Resources disease annotations
Evidence codes: IEA electronic annotation

A syndrome that is characterized by a loss of bone tissue particularly in the hands and feet.

Associated genes (2):
- mmp14a (matrix metallopeptidase 14a (membrane-inserted)): implicated via orthology, IEA based on MMP14 (Hsa)
- mmp14b (matrix metallopeptidase 14b (membrane-inserted)): implicated via orthology, IEA based on MMP14 (Hsa)

Identifier: DOID:0080696
Synonyms: MMP14-RELATED CONDITION; Winchester disease; Winchester-Grossman disease; Winchester-Grossman syndrome; WNCHRS
Parent terms: is a osteoporosis; is a syndrome; is a Osteolysis; is a Growth Disorders; is a Contracture; is a Multiple Abnormalities; is a Corneal Opacity
